Gene list: condensed nuclear chromosome (GO:0000794)
Species: Caenorhabditis elegans
Database: WormEnrichr library GO Cellular Component AutoRIF
Set type: genes linked to the term through PubMed papers that mention both

Genes (10):
- cdk-1 (Cyclin-dependent kinase 1)
- ima-1 (Importin subunit alpha-1)
- ima-2 (Importin subunit alpha-2)
- ima-3 (Importin subunit alpha-3)
- mdf-2 (HORMA domain-containing protein;Mitotic spindle assembly checkpoint protein MAD2A)
- mel-28 (Protein mel-28)
- npp-16 (Nuclear pore complex protein npp-16)
- pie-1 (Pharynx and intestine in excess protein 1)
- san-1 (BUB1 N-terminal domain-containing protein)
- tank-1 (Poly)
